Compound: levothyroxine
Species: Homo sapiens
Database: DrugCentral

Targets (7):
- MDH2 (malate dehydrogenase 2): pIC50 4.36; enzyme
- MIF (macrophage migration inhibitory factor): pIC50 4.8; unclassified
- NR1H4 (nuclear receptor subfamily 1 group H member 4): pIC50 5.1; nuclear hormone receptor
- THAP1 (THAP domain containing 1): unclassified
- THRA (thyroid hormone receptor alpha): agonist; mechanism of action; nuclear hormone receptor
- THRB (thyroid hormone receptor beta): agonist; mechanism of action; pIC50 8.52; nuclear hormone receptor
- TTR (transthyretin): pIC50 4.98; secreted
